CCMQ
Homo sapiens, Probes & Drugs

Targets (5):
- ALDH1A1 (aldehyde dehydrogenase 1 family member A1): biochemical pActivity 4.4
- FFP: biochemical pActivity 4.1
- KDM4E (lysine demethylase 4E): biochemical pActivity 4.55
- MEN1 (menin 1): biochemical pActivity 4.4
- KMT2A (lysine methyltransferase 2A): biochemical pActivity 4.4
